Organism: Homo sapiens
Source: Harmonizome dataset GeneRIF Biological Term Annotations
Set type: biological term
Association: gene-biological term associations from literature-supported statements describing functions of genes
Measurement: association by literature curation

Genes (44):
JUP, BIRC5, GNRHR, WNT3, CTNNA3, MIR145, LRP6, CTNNA1, NR2F2, PLPPR4, SKP1, PKP4, WIF1, CTNND2, SFRP2, CREBBP, CDH3, DKK1, WT1, CTNNBIP1, PKP2, PECAM1, EGFR, WNT3A, IGF1R,
CDH1, CBY1, APP, CDH5, CUL1, FOXC2, GLIS2, SFRP1, LEF1, GDF15, MITF, MUC1, UBR1, CTNND1, CTNNB1, SFRP5, POU4F2, SFRP4, DKK3

Gene list: catenin
